Gene list: Inflammatory Reaction in Acne Vulgaris
Species: Homo sapiens
Database: Enrichr library Elsevier Pathway Collection
Set type: genes taking part in a curated pathway
Resource: http://www.transgene.ru/disease-pathways/

Genes (51):
MMP9 NFKBIA MAPK3 TIRAP GRB2 IRAK1 CXCL8 MAPK10 JUN IKBKG MAP3K14 TRAF2 MAP3K1 IL1B IL12A MAPK9 NLRP3 DEFB4A MYD88 TNFRSF1A TNFRSF1B MAPK1 MAPK8 RAC1 MMP13
TLR2 IL12B MAP2K3 CASP1 CFB IRAK4 RAF1 MAPK14 IL1R1 MAP2K6 MMP2 PYCARD TRADD MAP2K2 MAP3K5 FOS IL1RAP CTSB MAP2K1 SOS1 MAP3K7 TRAF6 MAP2K7 TNF TXNIP
MAP2K4
